Organism: Homo sapiens
Source: Enrichr library Rare Diseases AutoRIF ARCHS4 Predictions
Set type: genes associated with a disease
Resource: https://amp.pharm.mssm.edu/geneshot/

Genes (200):
TOLLIP, ATP2B2, CAMKK2, SHTN1, GNAO1, CA11, BRSK1, ADGRB2, FAM131B, TSPAN7, SV2A, TIAM1, KNDC1, SCN2A, JPH3, RAB6B, B3GAT1, NRXN2, BSN, NAP1L2, SYT11, GABRA1, SCN8A, QDPR, HPCA,
GRIN2A, HAPLN4, CNP, SYN1, SNPH, TMEM235, FBXL16, AGAP2, KIF5A, CABP1, PPP2R2C, ENO2, FAIM2, YWHAH, GAS7, CHRM1, YWHAG, SYN2, KCNA2, NMNAT2, MBP, GABBR1, CHN1, PRKCG, CAMK2N1,
UNC13A, CPLX1, SYNGR1, CNTN1, PSD3, PSD, SCAMP5, DIRAS1, KIF1A, STXBP1, DOCK3, GRIN1, SLC6A7, SULT4A1, SLC1A2, SNAP25, NCDN, DNAJC6, ANK2, NGEF, AK5, CALM3, RAP1GAP, PRKCZ, APLP1,
CALM1, DYNC1I1, NDRG2, MAPK8IP2, NPTXR, ABCA2, TPPP, CLSTN3, TMEM151A, APBB1, RAPGEF4, TMEM130, KCNS1, STX1B, EPB41L3, NFASC, CHD5, MTURN, KCNT1, SPRYD3, SYT1, TMEM151B, KCNJ4, KCNC1, OGDHL,
EPB41L1, HPCAL4, SNCB, PNMA8B, PRKAR1B, DIRAS2, CADM3, PACSIN1, SLC8A2, RUNDC3A, CREG2, CPE, PLEKHB1, RASGRF1, KCNC2, ATP2B3, IQSEC3, PPFIA4, SLC17A7, DNM1, VSNL1, ADAM11, SRCIN1, CLIP3, IGSF8,
ADCY1, FAM163B, ATP6V0A1, SYT7, GALNT17, SLC6A17, RAPGEF5, TUBB4A, NRGN, PHF24, NDFIP1, SLC22A17, SERPINI1, CLCN4, GABRD, PLEKHH1, GDI1, SLC6A1, PEX5L, TMEM59L, TMOD2, PDZD4, SPTBN4, PRKCE, SLC12A5,
ATP1A3, NDRG4, PREPL, RPH3A, KCNJ9, SEPTIN4, UNC5A, RP5-1187M17.10, GPR37, ATP9A, MAPK8IP1, STX1A, GPRC5B, KIAA1549L, CAMK2A, SH3GL2, PHYHIP, SEZ6L2, APBA1, HCN2, RAB3A, TEF, KIF3C, SV2B, ST8SIA3,
SCN2B, ZNF365, DLGAP1, JPH4, CPLX2, KIAA0513, IDS, CEND1, OLFM1, PEBP1, MAP1A, SNAP91, MAPRE3, CCK, LYNX1, CAMK2B, RIMS3, NCS1, DLG2, CDK5R2, LONRF2, ASPNAT, LGI3, KCNQ2, DLG4

Gene set: Allan-Herndon-Dudley syndrome
